# positive regulation of cardioblast proliferation (GO:1905062)

Organism: Homo sapiens
Source: miEAA, GO Annotations indirect mature

microRNAs (43):
- hsa-miR-33b-5p
- hsa-miR-195-5p
- hsa-miR-4434
- hsa-miR-214-3p
- hsa-miR-4763-3p
- hsa-miR-486-5p
- hsa-miR-16-5p
- hsa-miR-335-5p
- hsa-miR-15b-5p
- hsa-miR-651-3p
- hsa-miR-4496
- hsa-miR-1207-5p
- hsa-miR-620
- hsa-miR-210-3p
- hsa-miR-583
- hsa-miR-4736
- hsa-miR-761
- hsa-miR-1252-5p
- hsa-miR-5703
- hsa-miR-4531
- hsa-miR-584-3p
- hsa-miR-6838-5p
- hsa-miR-542-3p
- hsa-miR-26b-5p
- hsa-miR-192-5p
- hsa-miR-33a-5p
- hsa-miR-215-5p
- hsa-miR-101-3p
- hsa-miR-4516
- hsa-miR-124-3p
- hsa-miR-424-5p
- hsa-miR-1-3p
- hsa-miR-1246
- hsa-miR-1272
- hsa-miR-26a-5p
- hsa-miR-15a-5p
- hsa-miR-5581-3p
- hsa-miR-1270
- hsa-miR-4261
- hsa-miR-3619-5p
- hsa-miR-497-5p
- hsa-miR-7150
- hsa-miR-7850-5p
